Disease: achromatopsia 6
Species: Homo sapiens
Database: Rat Genome Database disease ontology annotations
Description: A cone dystrophy that is characterized by reduced visual acuity, photoaversion, night blindness, and abnormal color vision and that has material basis in mutation in the gene encoding the gamma subunit of cone cGMP-phosphodiesterase (PDE6H) on chromosome 12p13.
Identifier: DOID:0081025
Synonyms: ACHM6; cone dystrophy with night blindness and supernormal rod responses, PDE6H-related; RCD3A; retinal cone dystrophy 3A
Parent terms: is a cone dystrophy; is a achromatopsia
Evidence codes: EXP inferred from experiment; IAGP association of genotype and phenotype

Genes annotated directly (1):
- PDE6H (phosphodiesterase 6H): EXP from CTD; IAGP from ClinVar; IAGP from OMIM; 3 more
